Gene list: corpus cerebelli
Species: Danio rerio
Database: FishEnrichr library Anatomy GeneRIF Predicted zscore
Set type: genes predicted for the term from their co-expression with genes already linked to it

Genes (25):
- zic2a (zic family member 2 (odd-paired homolog, Drosophila), a)
- galr2b (galanin receptor 2b)
- tcf7l2 (transcription factor 7 like 2)
- fez1 (fasciculation and elongation protein zeta 1 (zygin I))
- myripb (myosin VIIA and Rab interacting protein b)
- ntrk2a (neurotrophic tyrosine kinase, receptor, type 2a)
- atp6v1h (ATPase H+ transporting V1 subunit H)
- sim1a (SIM bHLH transcription factor 1a)
- appb (amyloid beta precursor protein b)
- fgf5 (fibroblast growth factor 5)
- rac3b (Rac family small GTPase 3b)
- lurap1 (leucine rich adaptor protein 1)
- rxfp1 (relaxin family peptide receptor 1)
- popdc2 (popeye domain cAMP effector 2)
- mul2 (mitochondrial E3 ubiquitin protein ligase 2)
- nr5a1a (nuclear receptor subfamily 5, group A, member 1a)
- asic2 (acid sensing ion channel subunit 2)
- draxina (dorsal inhibitory axon guidance protein a)
- ntrk2b (neurotrophic tyrosine kinase, receptor, type 2b)
- ndrg4 (NDRG family member 4)
- rnf207b (ring finger protein 207b)
- pcdh17 (protocadherin 17)
- dpysl3 (dihydropyrimidinase like 3)
- pth4 (parathyroid hormone 4)
- vgll4a (vestigial-like family member 4a)
